Organism: Homo sapiens
Source: miEAA, miRWalk GO mature

microRNAs (58):
- hsa-let-7a-5p
- hsa-let-7b-5p
- hsa-let-7c-5p
- hsa-let-7f-5p
- hsa-miR-1-3p
- hsa-miR-100-5p
- hsa-miR-10a-5p
- hsa-miR-122-5p
- hsa-miR-1226-3p
- hsa-miR-124-3p
- hsa-miR-125b-5p
- hsa-miR-128-3p
- hsa-miR-142-3p
- hsa-miR-148b-3p
- hsa-miR-15b-5p
- hsa-miR-181a-5p
- hsa-miR-186-5p
- hsa-miR-18a-3p
- hsa-miR-18a-5p
- hsa-miR-192-5p
- hsa-miR-193b-3p
- hsa-miR-196a-5p
- hsa-miR-197-3p
- hsa-miR-204-5p
- hsa-miR-206
- hsa-miR-20a-5p
- hsa-miR-21-5p
- hsa-miR-210-3p
- hsa-miR-221-3p
- hsa-miR-222-3p
- hsa-miR-23b-3p
- hsa-miR-26a-5p
- hsa-miR-26b-5p
- hsa-miR-27a-3p
- hsa-miR-27b-3p
- hsa-miR-30a-5p
- hsa-miR-30d-5p
- hsa-miR-31-5p
- hsa-miR-320a-3p
- hsa-miR-331-3p
- hsa-miR-335-5p
- hsa-miR-340-5p
- hsa-miR-342-3p
- hsa-miR-423-3p
- hsa-miR-423-5p
- hsa-miR-484
- hsa-miR-510-5p
- hsa-miR-615-3p
- hsa-miR-616-5p
- hsa-miR-652-3p
- hsa-miR-671-5p
- hsa-miR-7-5p
- hsa-miR-760
- hsa-miR-9-5p
- hsa-miR-92a-3p
- hsa-miR-93-3p
- hsa-miR-98-5p
- hsa-miR-99a-5p

microRNA set: GO0034220 ion transmembrane transport
